GO term: antigen processing and presentation of peptide or polysaccharide antigen via MHC class II
Species: Homo sapiens
Database: Gene Ontology annotations
Description: The process in which an antigen-presenting cell expresses antigen (peptide or polysaccharide) on its cell surface in association with an MHC class II protein complex.
Identifier: GO:0002504
Synonyms: peptide or polysaccharide antigen processing and presentation of via MHC class II
Parent terms: is a antigen processing and presentation
Child terms with annotated genes: antigen processing and presentation of peptide antigen via MHC class II (30); antigen processing and presentation of polysaccharide antigen via MHC class II (1)
Aspect: biological process
Evidence codes: IDA direct assay

Genes annotated directly (1):
- HLA-DRA (major histocompatibility complex, class II, DR alpha): involved in, IDA PMID:21502329

Further genes annotated to more specific terms (30):
- MARCHF8 (membrane associated ring-CH-type finger 8)
- HLA-DOA (major histocompatibility complex, class II, DO alpha)
- CTSL (cathepsin L)
- DNM2 (dynamin 2)
- HLA-DRB4 (major histocompatibility complex, class II, DR beta 4)
- HLA-DMB (major histocompatibility complex, class II, DM beta)
- ARL8B (ARF like GTPase 8B)
- AP3B1 (adaptor related protein complex 3 subunit beta 1)
- CTSF (cathepsin F)
- FCGR2B (Fc gamma receptor IIb)
- IFI30 (IFI30 lysosomal thiol reductase)
- HLA-DRB1 (major histocompatibility complex, class II, DR beta 1)
- HLA-DPA1 (major histocompatibility complex, class II, DP alpha 1)
- HLA-DRB5 (major histocompatibility complex, class II, DR beta 5)
- HLA-DMA (major histocompatibility complex, class II, DM alpha)
- LGMN (legumain)
- HLA-DQA2 (major histocompatibility complex, class II, DQ alpha 2)
- HLA-DOB (major histocompatibility complex, class II, DO beta)
- CTSS (cathepsin S)
- CTSD (cathepsin D)
- HLA-DQB1 (major histocompatibility complex, class II, DQ beta 1)
- HLA-DQB2 (major histocompatibility complex, class II, DQ beta 2)
- HLA-DPB1 (major histocompatibility complex, class II, DP beta 1)
- HLA-DQA1 (major histocompatibility complex, class II, DQ alpha 1)
- HLA-DRB3 (major histocompatibility complex, class II, DR beta 3)
- CTSV (cathepsin V)
- MARCHF1 (membrane associated ring-CH-type finger 1)
- CTSE (cathepsin E)
- B2M (beta-2-microglobulin)
- PIKFYVE (phosphoinositide kinase, FYVE-type zinc finger containing)
